Organism: Homo sapiens
Source: Enrichr library Rummagene kinases
Set type: gene sets mined from supplementary tables of open-access papers
Resource: https://rummagene.com/

Genes (20):
- APOL1 (apolipoprotein L1)
- APOL2 (apolipoprotein L2)
- B4GALT6 (beta-1,4-galactosyltransferase 6)
- CD1D (CD1d molecule)
- CD302 (CD302 molecule)
- EFS (embryonal Fyn-associated substrate)
- ELMO1 (engulfment and cell motility 1)
- FZD3 (frizzled class receptor 3)
- GPM6B (glycoprotein M6B)
- GPRC5C (G protein-coupled receptor class C group 5 member C)
- KIT (KIT proto-oncogene, receptor tyrosine kinase)
- LIN7A (lin-7 cell polarity scaffold A)
- MAF (MAF bZIP transcription factor)
- PDE3A (phosphodiesterase 3A)
- RAMP1 (receptor activity modifying protein 1)
- SFRP2 (secreted frizzled related protein 2)
- SLCO4C1 (solute carrier organic anion transporter family member 4C1)
- SNRPE (small nuclear ribonucleoprotein polypeptide E)
- TLR3 (toll like receptor 3)
- TMEM119 (transmembrane protein 119)

Gene set: PMC6308911-mmc1.xlsx-ENCODE IR IGH NGH-Unnamed 43 INSR
Study: PMC6308911
